Organism: Homo sapiens
Source: Enrichr library Rummagene transcription factors
Set type: gene sets mined from supplementary tables of open-access papers
Resource: https://rummagene.com/

Genes (225):
A2M, AARD, ABCA13, ABCA9, ABCB1, ABCD2, ACAN, ACE, ACOX2, ACSL5, ACTC1, ACTRT3, ADAM33, ADAMTS16, ADAMTSL4, ADGRG6, ADRA2A, ADRB2, AKAP6, ALDH1A3, ALOX5AP, ALOXE3, AMIGO2, APOE, ARHGAP6,
ASS1, ATRNL1, B4GALNT3, BGLAP, C1QL1, CASZ1, CATSPER1, CCNJL, CD160, CD27, CD36, CD80, CDH1, CDH8, CDHR3, CFD, CGB1, CGB2, CGB3, CGB5, CGB7, CGB8, CHRDL1, CILP, CLDN11,
CLIC3, CLMN, CMYA5, COL14A1, COL25A1, COL9A3, CPA4, CPM, CPXM2, CPZ, CRIP1, CROCC2, DEPTOR, DLX2, DMGDH, DNAJC22, DSP, E2F7, EDA, EDN1, ELN, ENPP2, EVI2B, F2RL2, FAM107A,
FAM169A, FBLN5, FCRL6, FGF16, FGL2, FJX1, FMOD, FRRS1L, GALNT13, GATA3, GDPD2, GGT1, GGT2P, GGT3P, GGTLC1, GGTLC2, GGTLC3, GMFG, GNA14, GPER1, GPM6B, GSC, H2BC18, HAAO, HAS3,
HES2, HKDC1, HP, HPR, HSD17B14, HYAL1, IGDCC4, IGF2, IGFBP5, IL11RA, IL13RA2, IL18, IL33R, INMT, IRAG1, ISLR, ITGA7, ITGA9, ITPKA, KAZALD1, KCND2, KCNK15, KLHL33, KLHL4, KRT81,
LAMA2, LAPTM5, LBH, LBP, LEF1, LHB, LRRC2, LRRC32, LRRC4, LRRN4CL, LYVE1, MARCHF1, MCTP1, MITF, MMP11, MMP13, MRAP2, MRGPRF, MYO5B, NCALD, NCAM1, NECTIN4, NES, NGF, NPTX1,
NPY2R, NTSR1, OLFM2, OLFML1, OSBPL1A, PAPPA, PCSK9, PDE1A, PDE1C, PDGFA, PEG10, PHGDH, PI16, PLAC9, PLAT, PLCXD3, PLEKHG1, PLEKHS1, PLLP, PLPP3, POU3F2, PSAT1, PTGIR, PTPRJ, PYGM,
RAB11FIP1, RAB39B, RAMP1, RAP1GAP, RARB, RBM20, RECK, RGL3, RGMA, RIPK3, RIPK4, RIPOR2, RSPO2, RTL3, S100A2, SCARA5, SCRG1, SCUBE2, SFRP1, SFRP2, SGCA, SHANK2, SHISA9, SIPA1L2, SLC13A3,
SLC16A12, SLC26A4, SLC37A2, SNED1, SOX11, SOX8, SPP1, ST8SIA6, STMN2, SUSD1, SUSD4, TC2N, THEMIS, THRB, TM4SF4, TMEM154, TMEM233, TNFRSF9, TP63, TRABD2B, TVP23A, XPNPEP2, XYLT1, ZNF423, ZNF711

Set: PMC7591516-41467 2020 18955 MOESM6 ESM.xlsx-Overlap DEGs MSC Diff GCTB-Gene MSC
Study: PMC7591516
